spermatocyte division
Macaca mulatta, Gene Ontology annotations

The meiotic divisions undergone by the primary and secondary spermatocytes to produce haploid spermatids.

Identifier: GO:0048137
Synonyms: spermatocyte cell division
Parent terms: is a cell division; part of spermatogenesis
Aspect: biological process
Evidence codes: IBA biological aspect of ancestor

Genes annotated directly (1):
- TOPAZ1 (testis and ovary specific TOPAZ 1): involved in, IBA
